Set: LOC100507290
Species: Homo sapiens
Database: Enrichr library BioPlex 2017
Set type: proteins that physically interact with the named protein or belong to its complex
Resource: http://bioplex.hms.harvard.edu/

Genes (12):
CACNG5, CCDC136, CLEC11A, LTBR, NXF2, RPL28, RSBN1, SIRT6, TEX28, TNFRSF19, TNFRSF1A, ZNF169
